Set: PMC10993167__F6
Species: Homo sapiens
Database: Harmonizome dataset PFOCR Pathway Figure Associations 2024
Description: FTO, ALKBH5 and pseudouridine synthase partial inhibitors and their inhibitory pathways are introduced (Pathway Figure Optical Character Recognition, )
Study: PMC10993167
Link: https://pfocr.wikipathways.org/figures/PMC10993167__F6.html
Set type: pathway
Association: protein-pathway associations extracted from figures in published literature
Measurement: association by literature curation

Genes (9):
SOCS1, ALKBH5, IGF2BP1, CEBPA, FTO, MYC, RARA, ASB2, MGMT
